# neuroendocrine carcinoma

Organism: Caenorhabditis elegans
Source: Alliance of Genome Resources disease annotations
Evidence codes: IEA electronic annotation

A carcinoma that derives from neuroendocrine cells.

Associated genes (1):
- enol-1 (Enolase): marker via orthology, IEA based on ENO2 (Hsa)

Further genes annotated to more specific terms (40):
unc-63, rict-1, sma-6, mthf-1, acr-3, unc-38, F59F5.3, F39H12.3, pbrm-1, cki-2, acr-21, cyp-44A1, let-363, cki-1, xnp-1, egl-15, pat-3, utx-1, mxl-1, cyd-1, hsp-1, daf-1, acr-8, set-16, mxl-3,
ced-9, jmjd-3.2, lam-2, sex-1, atm-1, eef-2, pha-4, kin-32, epi-1, trpa-1, cdh-4, glb-14, aap-1, glb-34, skpt-1

Identifier: DOID:1800
Synonyms: neuroendocrine carcinomas
Parent terms: is a neuroendocrine tumor; is a carcinoma
Child terms with annotated genes: Merkel cell carcinoma (2); lung small cell carcinoma (38)
